# rna-messenger

Organism: Homo sapiens
Source: Harmonizome dataset Phosphosite Textmining Biological Term Annotations
Set type: biological term
Association: protein-biological term associations by occurrence of biological term in abstracts of publications describing phosphosite on protein
Measurement: association by text-mining

Genes (417):
STAT5A, BARD1, EIF2S1, MAP2, GRIN2B, KHSRP, MKNK1, CASP6, HSP90AA1, H3C1, KCNJ5, GRIA4, GRM1, PCBP1, SIK2, CFTR, NEUROD1, MAP2K6, GRIA2, GATA6, WWOX, IRF1, SHC1, CAMK1, RELA,
TFAP2A, WEE1, LIMK2, PIP5K1B, PIP5K1C, MAP3K7, PHOX2A, NOS3, BAD, DAZAP1, PDE4D, SPHK2, PTK2, CELF2, FUS, GRIA3, PPP2CA, CDC6, INSR, PAK2, MAPK8, INCA1, GTF2I, VAV3, RB1,
MYL12B, PARN, STAP2, ERBB2, RBM8A, GRK5, PDGFRA, ELAVL1, PDCD4, ACO1, MELK, PRL, CSNK1E, CREBBP, PTEN, HSPB6, PER2, NUCLEOLIN, STX1A, NR5A1, VASP, YAP1, AGTR1, MEF2C, AKT1S1,
AURKAIP1, TACC3, MAPK7, BCL2, GUCY1B1, YWHAH, KLF4, NEDD9, NONO, ITPR1, TRPV5, RPS6KA2, TAB2, FOXO1, ALYREF, SRSF1, NRIP1, CFLAR, EPOR, PITX2, NOS1, IREB2, PLN, MAP3K8, LIPE,
SGK3, POLR2A, PDE6G, FAS, SFPQ, BACH1, PDHA1, RYR2, CSF1R, MOK, KRT8, FOXO4, DEF6, PAK1, CIC, CEACAM1, GSK3A, NFAT5, TH, BRCA2, ZC3H12A, ATF2, SIK3, CD28, ULK3,
CEBPB, CBL, AKT3, PPP1R17, ATF1, CAV2, ATM, EPRS1, MYC, PPP1R12A, SRF, AURKA, EIF4G3, MYOD1, DUSP5, MOB1B, GAP43, TOB1, PRKCA, POLDIP3, CDCP1, CAVIN1, PRKCZ, KCNE3, CAPN2,
G3BP1, AICDA, FLI1, TBXA2R, CRHR1, MKNK2, UPF1, PRKAA1, DAB2, THOP1, MARK2, KDR, PIK3R1, KCNK18, MAPKAPK2, CCND1, MTOR, HDAC9, GPSM2, LRP6, RHO, GSK3B, HNRNPA0, MZF1, NR3C1,
TAB1, IGF2BP1, NOTCH1, GRIA1, NPR1, AQP2, MCL1, RPS6, PRKAA2, ESR1, RBM17, SUDS3, SLC12A3, CTNNB1, CDK2, SPHK1, H3-3A, MAPK14, PRDX1, THOC5, OPTN, HDAC5, PPP1R14D, PGK1, STAT3,
KCNK10, ETS2, DGAT1, PDPK1, HNRNPD, KCNH2, TRAF3IP2, PIK3CG, NOXA1, MAPKAPK5, CHN2, LAT, SSB, IRS1, PDE4A, EIF4E, TBX21, EEF1A1, PNPT1, SYN3, TOM1L1, RIOK2, STAT5B, RPS6KA1, SYN1,
JUNB, CTTN, CORO1B, PPP1R1A, CAV1, IRS2, DAB1, EIF4G1, SOCS3, PPP1R1B, APOBEC1, CPEB1, STC2, RPS6KB1, EPHA4, CRYAA, LIMK1, MARK1, SH2B2, MARCKS, DLG1, DAXX, PHF20, NFKBIA, AR,
IL6ST, RALB, RACK1, MAPK1, MYB, SIT1, ZFP36L1, MAPT, ZFP36, NCF1, ACACA, PPARGC1A, S100A9, CSF2RB, LRP1, AKT1, MAPK9, HNRNPK, HNRNPA3, TOB2, CAMK2A, HNRNPC, CDKN1B, EZR, APP,
GUCY2EP, IRF3, PLCG1, TGM2, TCF3, SIAH2, A1CF, PDE5A, SLBP, NPM1, SREBF1, GATA4, IRF8, EIF4ENIF1, ACTN1, SRC, CDC25C, PPP1CA, MAOA, KIT, CDC25B, SP1, HSPA1A, H3-3B, MDM2,
ACACB, H2AX, WASL, BMAL1, DEK, WEE2, AMBRA1, FLT3, SMAD2, SNAPIN, CDK1, HDAC4, PPP1R1C, FES, FLT4, CREB1, STAT2, KSR1, KCND2, UBE2I, CFL1, SMAD3, RPS6KA5, TNIK, ANKRD6,
KCNJ1, PRKD1, CUL5, LYN, TLR3, EIF4EBP1, PDX1, JUN, CELF1, PPARA, MCM7, ZC3HC1, SOX9, OPRD1, TUBG1, REV3L, PPP1R14A, PPP2R5D, SGK2, BRCA1, RPL13A, NSMF, AGER, RGCC, TERT,
SGK1, AQP1, ELK1, CRIP2, HNRNPA1, LEPR, CCDC80, BIRC5, RMDN3, FADD, TP63, CCNE2, EEF2, TCF7L2, SLC9A3, STMN1, KPNA2, STAT1, RAF1, SF1, MITF, PRKCB, TP53, SIK1, NTRK1,
PFKFB3, GCM1, DGKK, PXN, H3C14, SYN2, PPARG, ILF3, MCM2, BCAR1, FYN, DAPP1, DCP1A, ANP32B, CHEK1, PKD1, FOXO3, ADCY2, KCNJ3, ADAM17, PRKCD, HBP1, MAPK3, PRKAR2B, KCNQ2,
PDGFRB, AKT2, HSP90AB1, GIT1, PEAR1, PGRMC1, TIAM2, EIF2B5, CRTC2, GRIN1, CHEK2, SH2B3, EGFR, PIK3R3, PGR, ERBB4, PILRA
